Organism: Homo sapiens
Source: ChEA3, GTEx co-expression library
Content: the 300 genes whose expression follows the factor's most closely across GTEx samples

Co-expressed genes (300):
SMNDC1, RNF111, CWC22, ZNF383, NCK1, MYNN, RBM7, RBM27, RIC1, ZMYM5, OXSR1, KLHL28, AP4E1, PATL1, NUP153, SPTY2D1, TANK, NPAT, SP3, STAG1, SEC24B, RLF, HAPSTR1, RNF169, CTDSPL2,
ZBTB2, SMG1P3, WAPL, IPMK, XRN1, MED13, ZNF805, CDC73, BACH1, EEA1, LCORL, BLOC1S5, SCAF11, ABHD13, ELF1, ZNF845, TAF2, ZNF800, SLC30A6, TGS1, SMG1P5, ADPRM, MIER1, ZUP1, TUT7,
NIPBL, PGGT1B, ZNF264, ATF1, ATAD2B, MORC3, TRAF6, MARCHF7, SLC71A3P, ZBTB24, SHOC2, EBLN2, ZNF81, SMCR8, RO60, ASB7, CDKAL1, HMGXB4, PRPF18, TBC1D23, DUSP11, ZNF292, MDM2, GABPB1, ZNF526,
SRFBP1, MAP3K2, ACAP2, FNIP1, MCMBP, VTI1A, ATP7A, PHC3, MED6, ALKBH1, ZNF791, PSMD5, ACBD3, MED1, ZBTB11, SERTAD2, ATXN3, AFG2B, WDR26, PRPF40A, ZNF699, STAG2, SMG1P1, KRR1, MED30,
SCYL2, PIK3CA, MCPH1, FAM91A1, NCOA3, TENT2, CDYL, SPOPL, POLH, DR1, TRIM38, ZNF773, GNL3L, ZNF26, ALG10B, NUFIP2, SNW1, ZNF410, OTULIN, YTHDF3, RSBN1, ZNF770, ADAM17, BNIP2, KAT6A,
LYSMD3, SOCS4, WDR43, ZNF852, ATP11B, ZNF148, RHBDD1, ZCCHC7, PALB2, TAF1B, MASTL, ENTPD1-AS1, ZNF669, REST, MKLN1, AEBP2, ESCO1, CCDC59, MRE11, WDR36, DIS3, NOM1, CD99P1, WDFY1, CDK12,
RBM15, RSPRY1, HIVEP1, CCNT1, ZNF597, SLC16A1-AS1, UTP15, ASCC3, CREB1, TMEM9, NUP54, WASHC4, FBXO48, PROKR1, ZNF277, SCAF4, VRK2, ZBTB6, SLC15A4, ZNF134, DCLRE1C, LNPEP, TET2, BRWD3, DDX6,
CBFB, PYROXD1, POLK, ZNF670-ZNF695, ARL6IP6, XPC, WDR89, STYX, DHX29, FBXO28, CLEC2B, RIOK3, BARD1, NFKB1, IQGAP1, ZNF343, WHAMM, TRIM56, PLEKHF2, PUS10, SLC7A6OS, AFG2A, RICTOR, ZNF267, MOB1A,
SERPINE3, ZNF322, MSH3, ZNF143, ZNF155, PPP2R5E, NOC3L, ZNF224, UTP23, RAB3GAP2, POLR1F, SUZ12, FBXO22, RRAGC, SRSF10, DEK, ZNF430, SETD2, MALT1, GAPVD1, ZNF136, ABRAXAS2, ZNF623, RIOK1, ZCCHC8,
CNOT2, GNAI3, SMN1, ALG11, ZNF227, VCPIP1, PPP1R26, IGF2R, WRN, GMEB1, USP8, SMAD5, ALKBH8, SIAH1, PBRM1, TDG, MT-ATP8, PTBP3, ZCCHC4, SCYL3, AQR, DSE, CCDC174, KDM5A, NOL8,
PIAS1, TRPM7, CDC42EP3, NR2C2, NAA15, PRICKLE3, YME1L1, ZBTB1, G3BP1, GTF2H2C, NR3C1, MT-ND4L, ECD, GNA13, SIKE1, CDIP1, RC3H2, RNF2, RPS6KB1, SAMTOR, MT-ND3, RAP1B, MTDH, TBK1, DGCR11,
UEVLD, PRPF4, MBNL1, ZNF557, WTAP, PPM1D, MIS18BP1, ZZZ3, ERI1, MCM9, KCTD9, PPP4R3A, ZNF217, RINT1, ZNF79, LATS1, FCF1, UTP25, SEC24A, RECQL, ANAPC1, RSL1D1, KLHL20, REL, PAK2

Transcription factor: ZNF654 (zinc finger protein 654)
